Organism: Homo sapiens
Source: Harmonizome dataset COMPARTMENTS Text-mining Protein Localization Evidence Scores 2025
Set type: cellular component
Association: protein-cellular component associations from automated text-mining of biomedical literature
Measurement: association by text-mining

Genes (483):
BFSP2, PCDHB11, CYP26A1, PCDHGA5, YME1L1, GLIS3, PCDHB16, CYP24A1, MYB, PRODH, APEX1, BCKDHA, GPR152, PRH1, PRH2, TYRP1, GDPGP1, TRO, TXN2, PPOX, TGM7, DET1, CLPP, TCF15, EBF1,
CHRDL2, ADCY10, FBF1, ALDH18A1, SFRP4, LOC102724560, EBF3, GGPS1, NUS1, PXDNL, PXDN, HSPA4, HBS1L, CRY1, UROD, GSR, SP100, FA2H, MTERF1, GNAT2, ARFIP2, LYL1, EARS2, PRPF19, ALAD,
HPGDS, PIF1, HSP90AB1, GUK1, SYTL4, TKT, UGP2, HSP90AA1, GAPDH, SRP54, GUSB, HSPD1, AANAT, GLUL, EBF2, RPH3A, CPOX, CRY2, POGK, FDXR, TBX22, GLO1, ASMT, ZNF346, FSD2,
ACOX1, PSMD5, ANXA4, CD48, PPA1, PRPS1L1, GOLPH3, TKTL2, CLPS, SNRK, HAO1, PKLR, ATP4A, ATP12A, SLC11A1, TKTL1, SHMT1, GPX2, EPRS1, ZNF644, LOX, ALDH4A1, OPN1MW3, FECH, TAC4,
SAMM50, HMBS, EEF1A1, ELL, ETF1, PLS3, UQCRFS1, NAT8, LRRD1, SLC25A1, SLCO6A1, WLS, DNAL1, CUL2, KAT6B, CKAP2, HSPA6, TRIT1, CALM3, RREB1, DDB1, KANSL2, LACC1, ACP4, MAPK4,
UCK2, EEF1A2, MRS2, GPX7, GNAT1, PPP3R2, GABARAPL2, TMEM115, TOMM40, DLL3, GPX3, ZCCHC17, GABARAPL1, NOA1, RPL12, RPIA, RAP2A, GPX5, GPX8, TREH, GFM1, RPS2, HSPB6, CHORDC1, SHMT2,
TWIST1, MYC, GATD3, PGK2, GPX6, CHRM2, CXXC5, MTNR1A, MAU2, MTERF3, PSORS1C2, CALML3, LAX1, MISP, SPATA12, MBTPS2, MTNR1B, ACKR4, POTEF, PGLS, DNM1L, MRRF, SMAD4, MND1, NFYB,
VPS72, TAMALIN, ABI3, GGH, OXSM, UBE2Z, UCK1, RPS15, PLPP2, HSPB8, MAT1A, AK5, SARS1, CALML6, CALML4, CUL4B, RPS21, CALML5, PGK1, LGALS4, NLRX1, BBX, NAA15, HAGH, SARS2,
GLRX, UCKL1, H6PD, CHMP1B, FSD1, MSL2, MARS1, HMOX1, MYRIP, SUCO, MAP3K1, DHRS2, HACD2, F9, MT1E, ESS2, SALL2, SLC4A1, PHGDH, PFKL, FHDC1, FAM170A, GIPC1, ENO4, PRDX5,
AMY1B, TPI1, MOCOS, VARS2, PAF1, RPS16, BEST1, AMY2A, KDELR1, OVCA2, CUL4A, NAPRT, WIPF1, SLC38A1, ADH5, CD177, ACSL4, BBOX1, ZMAT5, PEX11A, NOC2L, DHRS12, APEX2, CYTIP, FBN2,
ACOT13, SFTPA1, PARK7, HTRA1, IGSF8, UBL4A, RPS6KB2, CC2D2A, TSFM, MBOAT2, AMY2B, SERF1A, DBI, PLPP3, CRPPA, SOS2, GNPDA1, OCA2, DNAH8, MCHR1, ST13, GART, FDX1, DDX46, RPS20,
TGFBI, SFTPA2, ARHGEF9, CD1E, PLPP6, VCP, IARS2, AGO1, SPCS1, GLYATL1, MED29, OPHN1, SPPL2B, NME3, PMEPA1, CD1B, COPS2, AOC1, SLC13A4, VARS1, RBM27, LRRFIP1, DNAJB1, ALDH7A1, ID3,
NUDT18, SEMA4F, ANKRD42, TXNDC9, EIF5AL1, FMO1, SLC50A1, ATP23, PREB, ATP5PB, OAF, ARSL, NRIP1, GPT, MLPH, SLC39A1, GPT2, TGM1, LOC112694756, CWC15, ATP6V0C, TUFM, NME1, AHSA1, RITA1,
RPS6KB1, SLC35B2, EDN2, CNDP2, ATPAF2, ZKSCAN7, POLR3B, ATP5IF1, ADCY5, EDAR, CHMP1A, ALKBH6, MRPL13, ATPAF1, NIT2, GALM, MITF, ZCRB1, ZNF12, FDX2, EVA1A, MDH2, ASS1, SEC14L4, CD1C,
PRPS2, AARS1, RPGRIP1L, RPSA, METTL2A, RHOD, RPS6, UBASH3A, PSMB8, TYR, FPGS, CCDC192, IARS1, ASNS, RANBP2, CD151, HSPA8, GSTZ1, MTIF2, PPA2, HRAS, MFSD1, RPS9, PAX6, NUDT19,
CLOCK, UGT3A2, R3HCC1L, SLC25A21, REEP5, MUC5B, FRMD6, SOS1, HCST, XRN2, MSMB, DOK7, GP2, NME9, TSPAN32, KLF6, SPATA20, LPCAT3, UGT3A1, CYCS, TNFRSF25, WT1, H2AZ1, RSPH3, PGC,
CCRL2, FKBP2, ASIC3, CHD7, H2BC21, SKAP1, SNRNP48, PFKM, SRI, RAB27A, UTP23, SEC14L1, EPHB2, ISYNA1, CUL3, MON1A, PRORP, MORC4, HLA-DRB5, VAT1, PCLAF, HSPA14, PPP3R1, MPST, LARS1,
KLHL17, CEBPZ, HSPE1, ANXA8L1, EDF1, NADK, PKM, SLC1A5, PCDHA6, RPE, MIPEP, COL2A1, CDS2, PDCD11, METTL6, LOC102724023, EME1, TMPRSS4, MANBA, MMP10, TFF3, CIAO3, ATP6V0A1, LARS2, CARS1,
NUDT4, ENO1, CIRBP, SOX10, BATF, DCK, CRYGD, ATG7, COLEC12, SEC13, HSF5, CXADR, SLC35A2, DEFB105B, CRYZ, CSNK1G3, NAXD, GRPEL1, CTDSPL, GNAT3, AGPS, F8, ABO, MAP2K5, SMG1,
SLC35B3, CNNM1, CARS2, SELENOI, GPLD1, MFGE8, TFAP2A, AGFG1

Set: Granum
Distinct stack of lamellae seen within chloroplasts. Grana contain the pigments, electron transfer compounds, and enzymes essential to the light-dependent reactions of photosynthesis. (Gene Ontology, GO_0009542)
Link: http://amigo.geneontology.org/amigo/term/GO:0009542
